# cellular response to UV-A

Organism: Mus musculus
Source: Gene Ontology annotations
Aspect: biological process
Evidence codes: IEA electronic annotation; ISO sequence orthology; ISS sequence or structural similarity

Any process that results in a change in state or activity of a cell (in terms of movement, secretion, enzyme production, gene expression, etc.) as a result of a UV-A radiation stimulus. UV-A radiation (UV-A light) spans the wavelengths 315 to 400 nm.

Genes annotated directly (4):
- Cers1 (ceramide synthase 1): involved in, IEA; ISO
- Mmp1b (matrix metallopeptidase 1b (interstitial collagenase)): involved in, ISO
- Mmp9 (matrix metallopeptidase 9): involved in, IEA; ISO
- Opn5 (opsin 5): involved in, IEA; ISO

Genes annotated directly: involved in, ISS; IEA; ISO (7):
- Mme (membrane metallo endopeptidase)
- Opn1sw (opsin 1 (cone pigments), short-wave-sensitive (color blindness, tritan))
- Mmp2 (matrix metallopeptidase 2)
- Opn3 (opsin 3)
- Mmp3 (matrix metallopeptidase 3)
- Ppid (peptidylprolyl isomerase D (cyclophilin D))
- Timp1 (tissue inhibitor of metalloproteinase 1)

Identifier: GO:0071492
Synonyms: cellular response to UV-A light stimulus; cellular response to UV-A radiation stimulus; cellular response to UVA light stimulus; cellular response to UVA radiation stimulus
Parent terms: is a cellular response to UV; is a response to UV-A
